Organism: Homo sapiens
Source: Probes & Drugs

Targets (11):
- ALDH1A1 (aldehyde dehydrogenase 1 family member A1): biochemical pActivity 4.35
- AMPC: biochemical pActivity 4.6
- HTT (huntingtin): biochemical pActivity 6.25
- KDM4E (lysine demethylase 4E): biochemical pActivity 4.45
- KMT2A (lysine methyltransferase 2A): biochemical pActivity 4.65
- L3MBTL1 (L3MBTL histone methyl-lysine binding protein 1): biochemical pActivity 4.5
- LMNA (lamin A/C): biochemical pActivity 5.5
- MAPT (microtubule associated protein tau): biochemical pActivity 4.95
- MEN1 (menin 1): biochemical pActivity 4.65
- RORC (RAR related orphan receptor C): biochemical pActivity 5.22
- SKA: biochemical pActivity 6.23

Compound: PD229016
